GO term: calcium export from the mitochondrion
Species: Drosophila melanogaster
Database: Gene Ontology annotations
Description: A process in which a calcium ion (Ca2+) is transported out of the mitochondrial matrix, and into the cytosol.
Identifier: GO:0099093
Synonyms: calcium ion transmembrane export from mitochondrion; mitochondrial calcium release
Parent terms: is a mitochondrial calcium ion transmembrane transport; is a release of sequestered calcium ion into cytosol
Aspect: biological process
Evidence codes: IBA biological aspect of ancestor; ISS sequence or structural similarity

Genes annotated directly (2):
- CG2076 (uncharacterized protein): involved in, ISS; IBA
- Mics1 (Mitochondrial morphology and cristae structure 1): involved in, IBA
